Organism: Homo sapiens
Source: Gene Ontology annotations
Aspect: molecular function
Evidence codes: IBA biological aspect of ancestor; IDA direct assay; IEA electronic annotation; IMP mutant phenotype; ISS sequence or structural similarity

Genes annotated directly (3):
- SLC6A14 (solute carrier family 6 member 14): enables, IDA PMID:17855766; ISS; IBA
- SLC22A5 (solute carrier family 22 member 5): enables, IDA PMID:17509700; IDA (occurs in apical plasma membrane; occurs in colon epithelial cell) PMID:20722056; IMP (has target start location external side of plasma membrane; has target end location cytoplasmic side of plasma membrane; occurs in brain microvascular endothelial cell; part of xenobiotic detoxification by transmembrane export across the plasma membrane) PMID:23877104; IDA (occurs in plasma membrane) PMID:33334877; 2 more
- SLC22A1 (solute carrier family 22 member 1): enables, IEA

Shown not to apply (1):
- SLC22A5 : enables, IDA PMID:17509700

GO term: (R)-carnitine transmembrane transporter activity
Enables the transfer of (R)-carnitine from one side of a membrane to the other.
Identifier: GO:1901235
Parent terms: is a carnitine transmembrane transporter activity
